BAG1 (Homo sapiens): relations recorded in curated interaction databases

BAG1 interacts with AARS1 (BioGRID) [PMID 34428256]; ABL1 (BioGRID) [PMID 20675402]; ABL2 (BioGRID) [PMID 33961781]; ACAT1 (BioGRID) [PMID 34428256]; ACTBL2 (BioGRID) [PMID 34428256]; ACTR1A (BioGRID) [PMID 34428256]; ACTR2 (BioGRID) [PMID 22863883, 34428256]; ACTR3 (BioGRID) [PMID 34428256]; ADH5 (BioGRID) [PMID 34428256]; ADRM1 (IntAct/BioGRID) [PMID 26186194, 28514442]; AGR3 (BioGRID) [PMID 34428256]; AIFM1 (BioGRID) [PMID 34428256]; AK2 (BioGRID) [PMID 34428256]; AKR1B1 (BioGRID) [PMID 34428256]; AKR1C2 (BioGRID) [PMID 34428256]; ALDH1A1 (BioGRID) [PMID 33961781]; ALDH2 (BioGRID) [PMID 34428256]; ALDH7A1 (BioGRID) [PMID 34428256]; ALDOB (BioGRID) [PMID 34428256]; ALYREF (BioGRID) [PMID 34428256, 35831314]; AMHR2 (BioGRID) [PMID 34428256]; ANP32A (BioGRID) [PMID 22863883, 34428256]; ANP32B (BioGRID) [PMID 22863883]; ANXA5 (BioGRID) [PMID 34428256]; AP5Z1 (BioGRID) [PMID 33961781].
BAG1 interacts with APRT (BioGRID) [PMID 34428256]; AR (DIP/BioGRID/HPRD) [PMID 9565586, 11278763, 14517289]; ARF1 (BioGRID) [PMID 34428256]; ARF4 (BioGRID) [PMID 34428256]; ARF5 (BioGRID) [PMID 34428256]; ARHGDIA (BioGRID) [PMID 34428256]; ARPC4 (BioGRID) [PMID 22863883]; ARRB1 (IntAct/BioGRID) [PMID 21988832]; ATIC (BioGRID) [PMID 34428256]; ATP1A1 (BioGRID) [PMID 34428256]; ATP5PO (BioGRID) [PMID 34428256]; BAG3 (BioGRID) [PMID 22939629]; BCL2 (DIP/BioGRID/HPRD) [PMID 7834747, 9305631]; BCL2L1 (HPRD) [PMID 10467399]; BCORL1 (BioGRID) [PMID 33961781]; BHLHA15 (IntAct/BioGRID) [PMID 28514442, 33961781]; BRD2 (IntAct/BioGRID) [PMID 26496610]; BRD4 (BioGRID) [PMID 33961781]; BTF3 (BioGRID) [PMID 34428256]; BTF3L4 (BioGRID) [PMID 34428256]; C1QBP (BioGRID) [PMID 34428256]; C3orf38 (BioGRID) [PMID 33961781]; C8orf33 (BioGRID) [PMID 34428256]; CA2 (BioGRID) [PMID 34428256]; CALM1 (BioGRID) [PMID 34428256].
BAG1 interacts with CALM2 (BioGRID) [PMID 34428256]; CALM3 (BioGRID) [PMID 34428256]; CALR (BioGRID) [PMID 34428256]; CAND1 (BioGRID) [PMID 34428256]; CANX (BioGRID) [PMID 34428256]; CAP1 (BioGRID) [PMID 34428256]; CAPZB (BioGRID) [PMID 34428256]; CBL (BioGRID) [PMID 20675402]; CBS (BioGRID) [PMID 34428256]; CBX1 (BioGRID) [PMID 34428256]; CCDC117 (IntAct/BioGRID) [PMID 28514442, 33961781]; CCT2 (BioGRID) [PMID 34428256]; CCT3 (BioGRID) [PMID 34428256]; CCT4 (BioGRID) [PMID 34428256]; CCT5 (BioGRID) [PMID 34428256]; CCT6A (BioGRID) [PMID 34428256]; CCT7 (BioGRID) [PMID 34428256]; CCT8 (BioGRID) [PMID 34428256]; CD44 (BioGRID) [PMID 22863883]; CDK1 (BioGRID) [PMID 34428256]; CFAP298 (BioGRID) [PMID 33961781]; CFL2 (BioGRID) [PMID 34428256]; CFTR (IntAct/BioGRID) [PMID 19878303, 23178238]; CHCHD10 (IntAct/BioGRID) [PMID 28514442, 33961781]; CHCHD2 (BioGRID) [PMID 33961781].
BAG1 interacts with CKB (BioGRID) [PMID 34428256]; CKMT1A (BioGRID) [PMID 34428256]; CKMT1B (BioGRID) [PMID 34428256]; CLEC3A (IntAct/BioGRID) [PMID 28514442]; CLIC1 (BioGRID) [PMID 34428256]; CLTC (BioGRID) [PMID 34428256]; CNPY2 (BioGRID) [PMID 34428256]; COCH (BioGRID) [PMID 34428256]; COMMD8 (BioGRID) [PMID 34428256]; COMT (BioGRID) [PMID 34428256]; COPE (BioGRID) [PMID 34428256]; CPNE3 (BioGRID) [PMID 34428256]; CPZ (IntAct/BioGRID) [PMID 26186194, 28514442, 33961781]; CS (BioGRID) [PMID 34428256]; CUTA (BioGRID) [PMID 34428256]; CYB5R3 (BioGRID) [PMID 34428256]; CYCS (BioGRID) [PMID 34428256]; CYP2W1 (IntAct/BioGRID) [PMID 26186194, 28514442, 33961781]; DAZAP1 (BioGRID) [PMID 34428256]; DDX1 (BioGRID) [PMID 34428256]; DDX17 (BioGRID) [PMID 34428256]; DDX21 (BioGRID) [PMID 34428256]; DDX39A (BioGRID) [PMID 34428256]; DDX39B (BioGRID) [PMID 34428256]; DHX15 (BioGRID) [PMID 34428256].
BAG1 interacts with DHX9 (BioGRID) [PMID 34428256]; DLD (BioGRID) [PMID 34428256]; DNAJB1 (IntAct/BioGRID) [PMID 25036637]; DNAJB4 (IntAct/BioGRID) [PMID 25036637]; DNAJB6 (IntAct/BioGRID) [PMID 25036637]; DNAJC13 (BioGRID) [PMID 33961781]; DNAJC8 (BioGRID) [PMID 34428256]; DPH2 (BioGRID) [PMID 33961781]; DUXAP10 (BioGRID) [PMID 33961781]; ECHS1 (BioGRID) [PMID 34428256]; ECPAS (BioGRID) [PMID 26344197]; EDRF1 (BioGRID) [PMID 33961781]; EEF1D (BioGRID) [PMID 34428256]; EEF1G (BioGRID) [PMID 34428256]; EFL1 (BioGRID) [PMID 22863883]; EIF4A1 (BioGRID) [PMID 34428256]; EIF4A2 (BioGRID) [PMID 34428256]; EIF4A3 (BioGRID) [PMID 34428256]; EIF4H (BioGRID) [PMID 34428256]; EIF5A (BioGRID) [PMID 34428256]; ELAVL1 (BioGRID) [PMID 34428256]; ENDOG (BioGRID) [PMID 33961781]; ENO2 (BioGRID) [PMID 34428256]; ENO3 (BioGRID) [PMID 34428256]; ERH (BioGRID) [PMID 34428256].
BAG1 interacts with ERP29 (BioGRID) [PMID 34428256]; ESR1 (BioGRID/HPRD) [PMID 8524784, 15538384, 18388150]; ETFA (BioGRID) [PMID 34428256]; EZR (BioGRID) [PMID 34428256]; FKBP4 (BioGRID) [PMID 34428256]; FLYWCH2 (BioGRID) [PMID 33961781]; FNBP4 (BioGRID) [PMID 33961781]; FOXC1 (BioGRID) [PMID 33961781]; FOXD4 (IntAct/BioGRID) [PMID 28514442]; FOXD4L6 (IntAct) [PMID 25036637]; FOXE3 (BioGRID) [PMID 33961781]; FUBP1 (BioGRID) [PMID 22863883]; GAK (BioGRID) [PMID 33961781]; GANAB (BioGRID) [PMID 34428256]; GAS2L2 (BioGRID) [PMID 33961781]; GBF1 (BioGRID) [PMID 34428256]; GDI1 (BioGRID) [PMID 34428256]; GDI2 (BioGRID) [PMID 34428256]; GFM2 (BioGRID) [PMID 35831314]; GMNN (BioGRID) [PMID 33961781]; GMPS (BioGRID) [PMID 34428256]; GNB2 (BioGRID) [PMID 34428256]; GPI (BioGRID) [PMID 34428256]; GPRC5C (IntAct/BioGRID) [PMID 28514442]; GRPEL1 (BioGRID) [PMID 22863883].
BAG1 interacts with GSN (BioGRID) [PMID 34428256]; GSTP1 (BioGRID) [PMID 34428256]; GTF3C2 (IntAct/BioGRID) [PMID 28514442, 33961781]; H1-4 (BioGRID) [PMID 34428256]; H2AB1 (BioGRID) [PMID 33961781]; H2BC12 (BioGRID) [PMID 34428256]; H4C1 (BioGRID) [PMID 34428256]; H4C11 (BioGRID) [PMID 34428256]; H4C12 (BioGRID) [PMID 34428256]; H4C13 (BioGRID) [PMID 34428256]; H4C14 (BioGRID) [PMID 34428256]; H4C15 (BioGRID) [PMID 34428256]; H4C16 (BioGRID) [PMID 34428256]; H4C2 (BioGRID) [PMID 34428256]; H4C3 (BioGRID) [PMID 34428256]; H4C4 (BioGRID) [PMID 34428256]; H4C5 (BioGRID) [PMID 34428256]; H4C6 (BioGRID) [PMID 34428256]; H4C8 (BioGRID) [PMID 34428256]; H4C9 (BioGRID) [PMID 34428256]; HADH (BioGRID) [PMID 34428256]; HADHA (BioGRID) [PMID 34428256]; HBEGF (BioGRID/HPRD) [PMID 11340068]; HDAC3 (IntAct) [PMID 19595997]; HINT1 (BioGRID) [PMID 34428256].
BAG1 interacts with HLA-DRB1 (IntAct) [PMID 24428437]; HMCES (BioGRID) [PMID 33961781]; HNRNPA1 (BioGRID) [PMID 34428256]; HNRNPA2B1 (BioGRID) [PMID 34428256]; HNRNPA3 (BioGRID) [PMID 34428256]; HNRNPAB (BioGRID) [PMID 34428256]; HNRNPD (BioGRID) [PMID 34428256]; HNRNPDL (BioGRID) [PMID 34428256]; HNRNPF (BioGRID) [PMID 34428256]; HNRNPH1 (BioGRID) [PMID 34428256]; HNRNPH3 (BioGRID) [PMID 34428256]; HNRNPL (BioGRID) [PMID 34428256]; HNRNPM (BioGRID) [PMID 34428256]; HNRNPU (BioGRID) [PMID 34428256]; HPRT1 (BioGRID) [PMID 34428256]; HSD17B10 (BioGRID) [PMID 34428256]; HSD17B4 (BioGRID) [PMID 34428256]; HSF1 (BioGRID) [PMID 33961781]; HSF2 (IntAct) [PMID 25036637]; HSP90AA1 (BioGRID) [PMID 34428256]; HSP90AA5P (BioGRID) [PMID 34428256]; HSP90AB4P (BioGRID) [PMID 34428256]; HSP90B1 (BioGRID) [PMID 34428256]; HSPA1A (IntAct/BioGRID/HPRD) [PMID 11101523, 11231577, 14517289, 19229298, 34428256]; HSPA1B (IntAct/BioGRID/HPRD) [PMID 11101523, 11231577, 14517289, 19229298, 34428256].
BAG1 interacts with HSPA1L (BioGRID) [PMID 34428256]; HSPA2 (BioGRID) [PMID 34428256]; HSPA4 (BIND/BioGRID) [PMID 9305631, 10671488, 11231577, 11520069, 12874020, 15603737 and 3 more]; HSPA5 (BioGRID) [PMID 34428256]; HSPA6 (BioGRID) [PMID 33957083, 34428256]; HSPA7 (BioGRID) [PMID 14517289, 34428256]; HSPA8 (BIND/IntAct/BioGRID/HPRD) [PMID 9305631, 9774640, 9873016, 10671488, 11222862, 11707401 and 12 more]; HSPA9 (BioGRID) [PMID 34428256]; IDH2 (BioGRID) [PMID 34428256]; IGF2BP1 (BioGRID) [PMID 34428256]; IGLC3 (BioGRID) [PMID 34428256]; ILF2 (BioGRID) [PMID 34428256]; ILF3 (BioGRID) [PMID 34428256]; IMPDH2 (BioGRID) [PMID 34428256]; IRF2BP2 (BioGRID) [PMID 33961781]; ISG15 (BioGRID) [PMID 34428256]; ISOC2 (BioGRID) [PMID 34428256]; KCND2 (IntAct/BioGRID) [PMID 28514442, 33961781]; KCNJ10 (IntAct/BioGRID) [PMID 26186194, 28514442]; KCNJ4 (BioGRID) [PMID 34428256]; KCNV1 (BioGRID) [PMID 33961781]; KHSRP (BioGRID) [PMID 34428256]; KIF11 (BioGRID) [PMID 33961781]; KIF21B (BioGRID) [PMID 34428256]; KIF23 (BioGRID) [PMID 31586073].
BAG1 interacts with KIFC1 (BioGRID) [PMID 26344197]; KLHL34 (IntAct/BioGRID) [PMID 28514442, 33961781]; KPNA2 (BioGRID) [PMID 34428256]; KPNB1 (BioGRID) [PMID 34428256]; KRT4 (BioGRID) [PMID 34428256]; KRT7 (BioGRID) [PMID 34428256]; LDHA (BioGRID) [PMID 34428256]; LDHAL6B (BioGRID) [PMID 34428256]; LDHB (BioGRID) [PMID 34428256]; LRRC40 (BioGRID) [PMID 33961781]; LRRK1 (IntAct/BioGRID) [PMID 24947832, 29513927]; LRRK2 (IntAct/BioGRID) [PMID 24510904]; LTN1 (IntAct/BioGRID) [PMID 25036637]; MAPRE1 (BioGRID) [PMID 34428256]; MAPRE2 (BioGRID) [PMID 33961781]; MAPT (BioGRID) [PMID 17954934, 33961781]; MATR3 (BioGRID) [PMID 34428256]; MBNL1 (BioGRID) [PMID 33961781]; MDH1 (BioGRID) [PMID 34428256]; MET (HPRD) [PMID 8947043]; METTL21A (BioGRID) [PMID 33961781]; METTL3 (IntAct/BioGRID) [PMID 29507755]; MIF (BioGRID) [PMID 34428256]; MLF1 (IntAct) [PMID 25036637]; MLF2 (IntAct/BioGRID) [PMID 25036637].
BAG1 interacts with MORF4L1 (BioGRID) [PMID 35831314]; MRPS2 (BioGRID) [PMID 34428256]; MTHFD1 (BioGRID) [PMID 34428256]; MTRF1L (BioGRID) [PMID 34428256]; MYH9 (BioGRID) [PMID 34428256]; NAP1L1 (BioGRID) [PMID 34428256]; NASP (BioGRID) [PMID 34428256]; NCL (BioGRID) [PMID 34428256]; NCOR1 (IntAct) [PMID 19595997]; NCOR2 (IntAct) [PMID 19595997]; NCS1 (IntAct) [PMID 16470652]; NELFE (BioGRID) [PMID 34428256]; NFYC (BioGRID) [PMID 33961781]; NIF3L1 (BioGRID) [PMID 22863883]; NME1 (BioGRID) [PMID 34428256]; NONO (BioGRID) [PMID 34428256]; NPM1 (BioGRID) [PMID 9642262, 34428256]; NR3C1 (BioGRID/HPRD) [PMID 9603979, 11101523, 23493285]; NUDT21 (BioGRID) [PMID 34428256]; NUTF2 (BioGRID) [PMID 34428256]; NXF1 (BioGRID) [PMID 26344197]; OAT (BioGRID) [PMID 34428256]; OGT (BioGRID) [PMID 32994395]; OLA1 (BioGRID) [PMID 34428256]; OSGEP (BioGRID) [PMID 22863883].
BAG1 interacts with PA2G4 (BioGRID) [PMID 34428256]; PAAF1 (BioGRID) [PMID 33961781]; PABPC1 (BioGRID) [PMID 34428256]; PABPC4 (BioGRID) [PMID 34428256]; PAICS (BioGRID) [PMID 34428256]; PANK4 (BioGRID) [PMID 22863883]; PARK7 (BioGRID) [PMID 20156966, 34428256]; PARP1 (BioGRID) [PMID 34428256]; PCBP2 (BioGRID) [PMID 34428256]; PCBP3 (BioGRID) [PMID 34428256]; PCBP4 (BioGRID) [PMID 33961781]; PCMT1 (BioGRID) [PMID 34428256]; PCNA (BioGRID) [PMID 34428256]; PDAP1 (BioGRID) [PMID 35831314]; PDGFRB (HPRD) [PMID 8947043]; PDHA1 (BioGRID) [PMID 34428256]; PDHB (BioGRID) [PMID 34428256]; PDIA3 (BioGRID) [PMID 34428256]; PDIA4 (BioGRID) [PMID 34428256]; PEBP1 (BioGRID) [PMID 34428256]; PEG10 (BioGRID) [PMID 22863883]; PFAS (BioGRID) [PMID 34428256]; PGAM1 (BioGRID) [PMID 34428256]; PGAM4 (BioGRID) [PMID 34428256]; PGRMC1 (BioGRID) [PMID 34428256].
BAG1 interacts with PHB1 (BioGRID) [PMID 34428256]; PHGDH (BioGRID) [PMID 34428256]; PHKA1 (BioGRID) [PMID 34428256]; PHKA2 (BioGRID) [PMID 34428256]; PIK3C2G (BioGRID) [PMID 34428256]; PLS3 (BioGRID) [PMID 34428256]; PML (BioGRID) [PMID 9642262]; POTEC (IntAct/BioGRID) [PMID 28514442, 33961781]; POTEI (BioGRID) [PMID 34428256]; POU2F1 (BioGRID) [PMID 33961781]; PPA1 (BioGRID) [PMID 34428256]; PPIL3 (BioGRID) [PMID 26344197]; PPP1R15A (BioGRID/HPRD) [PMID 12724406]; PPP2CB (BioGRID) [PMID 34428256]; PPP2R1A (BioGRID) [PMID 34428256]; PPP2R5C (BioGRID) [PMID 34428256]; PPP2R5D (BioGRID) [PMID 34428256]; PRDM5 (IntAct/BioGRID) [PMID 28514442, 33961781]; PRDX3 (BioGRID) [PMID 34428256]; PRDX5 (BioGRID) [PMID 34428256]; PRDX6 (BioGRID) [PMID 34428256]; PRKD3 (BioGRID) [PMID 34428256]; PRPF19 (BioGRID) [PMID 34428256]; PRPS1 (BioGRID) [PMID 34428256]; PRSS8 (BioGRID) [PMID 34428256].
BAG1 interacts with PSAT1 (BioGRID) [PMID 34428256]; PSG3 (BioGRID) [PMID 34428256]; PSG9 (BioGRID) [PMID 34428256]; PSMA3 (BioGRID) [PMID 10671488]; PSMA5 (BioGRID) [PMID 34428256]; PSMB5 (BioGRID) [PMID 34428256]; PSMB6 (BioGRID) [PMID 34428256]; PSMC1 (IntAct/BioGRID) [PMID 26186194, 26496610, 28514442, 33961781]; PSMC3 (BioGRID) [PMID 33961781]; PSMC4 (BioGRID) [PMID 33961781, 34428256]; PSMC5 (BioGRID) [PMID 33961781]; PSMC6 (BioGRID) [PMID 33961781]; PSMD1 (BioGRID) [PMID 10671488, 33961781]; PSMD10 (BioGRID) [PMID 33961781]; PSMD11 (BioGRID) [PMID 33961781]; PSMD12 (BioGRID) [PMID 33961781]; PSMD13 (BioGRID) [PMID 33961781]; PSMD2 (IntAct/BioGRID) [PMID 25036637, 25416956, 32296183, 33961781, 34428256]; PSMD3 (BioGRID) [PMID 33961781]; PSMD4 (BioGRID) [PMID 33961781]; PSMD5 (BioGRID) [PMID 26344197, 33961781]; PSMD6 (BioGRID) [PMID 33961781]; PSMD7 (BioGRID) [PMID 33961781]; PSMD8 (BioGRID) [PMID 33961781]; PTBP1 (BioGRID) [PMID 34428256].
BAG1 interacts with PTGES3 (BioGRID) [PMID 34428256]; PVR (BioGRID) [PMID 34428256]; PYGL (IntAct/BioGRID) [PMID 21988832]; QKI (BioGRID) [PMID 33961781]; QRICH1 (BioGRID) [PMID 33961781]; QSER1 (BioGRID) [PMID 33961781]; RAB1A (BioGRID) [PMID 34428256]; RAB1B (BioGRID) [PMID 34428256]; RACK1 (BioGRID) [PMID 34428256]; RAD23B (BioGRID) [PMID 34428256]; RAF1 (IntAct/BioGRID/HPRD) [PMID 8692945, 11231577]; RAN (BioGRID) [PMID 34428256]; RANBP1 (BioGRID) [PMID 34428256]; RANGAP1 (BioGRID) [PMID 22863883]; RARA (BioGRID/HPRD) [PMID 9642262, 34428256]; RB1 (BioGRID/HPRD) [PMID 12845674]; RBBP4 (BioGRID) [PMID 34428256]; RBBP7 (BioGRID) [PMID 34428256]; RIOK1 (BioGRID) [PMID 21081503]; RPA3 (BioGRID) [PMID 22863883]; RPL10 (BioGRID) [PMID 34428256]; RPL10A (BioGRID) [PMID 34428256]; RPL11 (BioGRID) [PMID 34428256]; RPL12 (BioGRID) [PMID 34428256]; RPL13A (BioGRID) [PMID 34428256].
BAG1 interacts with RPL15 (BioGRID) [PMID 34428256]; RPL17 (BioGRID) [PMID 34428256]; RPL18 (BioGRID) [PMID 34428256]; RPL19 (BioGRID) [PMID 34428256]; RPL21 (BioGRID) [PMID 34428256]; RPL22 (BioGRID) [PMID 34428256]; RPL23 (BioGRID) [PMID 34428256]; RPL23A (BioGRID) [PMID 34428256]; RPL26 (BioGRID) [PMID 34428256]; RPL27 (BioGRID) [PMID 34428256]; RPL3 (BioGRID) [PMID 34428256]; RPL30 (BioGRID) [PMID 34428256]; RPL32 (BioGRID) [PMID 34428256]; RPL37A (BioGRID) [PMID 34428256]; RPL4 (BioGRID) [PMID 34428256]; RPL5 (BioGRID) [PMID 34428256]; RPL6 (BioGRID) [PMID 34428256]; RPL7 (BioGRID) [PMID 34428256]; RPL7A (BioGRID) [PMID 34428256]; RPL8 (BioGRID) [PMID 34428256]; RPL9 (BioGRID) [PMID 34428256]; RPL9P7 (BioGRID) [PMID 34428256]; RPL9P8 (BioGRID) [PMID 34428256]; RPLP0 (BioGRID) [PMID 34428256]; RPLP1 (BioGRID) [PMID 34428256].
BAG1 interacts with RPLP2 (BioGRID) [PMID 34428256]; RPN2 (BioGRID) [PMID 34428256]; RPRD1B (BioGRID) [PMID 22863883]; RPS11 (BioGRID) [PMID 34428256]; RPS12 (BioGRID) [PMID 34428256]; RPS13 (BioGRID) [PMID 34428256]; RPS14 (BioGRID) [PMID 34428256]; RPS15 (BioGRID) [PMID 34428256]; RPS17 (BioGRID) [PMID 34428256]; RPS2 (BioGRID) [PMID 34428256]; RPS23 (BioGRID) [PMID 34428256]; RPS26 (BioGRID) [PMID 34428256]; RPS27A (BioGRID) [PMID 34428256]; RPS3 (BioGRID) [PMID 34428256]; RPS3A (BioGRID) [PMID 34428256]; RPS4X (BioGRID) [PMID 34428256]; RPS5 (BioGRID) [PMID 34428256]; RPS6 (BioGRID) [PMID 34428256]; RPS7 (BioGRID) [PMID 34428256]; RPS8 (BioGRID) [PMID 34428256]; RUVBL1 (BioGRID) [PMID 34428256]; S100A13 (BioGRID) [PMID 34428256]; S100P (BioGRID) [PMID 34428256]; SAV1 (IntAct/BioGRID) [PMID 26186194, 28514442, 33961781]; SCML2 (BioGRID) [PMID 26344197].
BAG1 interacts with SCYL2 (BioGRID) [PMID 33961781]; SEM1 (IntAct/BioGRID) [PMID 24811749]; SERF2 (HPRD) [PMID 10671488]; SERPINH1 (BioGRID) [PMID 34428256]; SF3A1 (BioGRID) [PMID 33961781]; SF3A2 (BioGRID) [PMID 33961781]; SF3B3 (BioGRID) [PMID 34428256]; SH3GL1 (BioGRID) [PMID 22863883]; SHMT2 (BioGRID) [PMID 34428256]; SIAH1 (BioGRID/HPRD) [PMID 9582267, 12421809]; SLC25A4 (BioGRID) [PMID 34428256]; SLC25A5 (BioGRID) [PMID 34428256]; SND1 (BioGRID) [PMID 34428256]; SNRPD1 (BioGRID) [PMID 34428256]; SNRPD3 (BioGRID) [PMID 34428256]; SNRPE (BioGRID) [PMID 34428256]; SOD1 (BioGRID) [PMID 34428256]; SQSTM1 (BioGRID) [PMID 33545068]; SRSF1 (BioGRID) [PMID 34428256]; SRSF3 (BioGRID) [PMID 34428256]; SSB (BioGRID) [PMID 34428256]; ST13 (IntAct) [PMID 11741305]; STARD10 (BioGRID) [PMID 34428256]; STIP1 (BioGRID) [PMID 34428256]; STOML2 (BioGRID) [PMID 34428256].
BAG1 interacts with STUB1 (IntAct/BioGRID/HPRD) [PMID 11676916, 15538384, 16207813, 20675402, 25036637, 26330542]; SYNCRIP (BioGRID) [PMID 34428256]; TAGLN2 (BioGRID) [PMID 34428256]; TARDBP (BioGRID) [PMID 34428256]; TCP1 (BioGRID) [PMID 34428256]; THUMPD1 (BioGRID) [PMID 26344197]; TOM1L1 (BioGRID) [PMID 22863883]; TOMM40 (BioGRID) [PMID 34428256]; TPT1 (BioGRID) [PMID 34428256]; TRA2B (BioGRID) [PMID 34428256]; TRAP1 (BioGRID) [PMID 34428256]; TRIM23 (IntAct/BioGRID) [PMID 19060904, 25416956]; TRIM27 (IntAct/BioGRID) [PMID 25416956, 26871637, 31515488]; TRIM28 (BioGRID) [PMID 34428256]; TUBA1A (BioGRID) [PMID 34428256]; TUBA4A (BioGRID) [PMID 34428256]; TUBA8 (BioGRID) [PMID 34428256]; TUBB (BioGRID) [PMID 34428256]; TUBB2A (BioGRID) [PMID 34428256]; TUBB3 (BioGRID) [PMID 34428256]; TUBB4A (BioGRID) [PMID 34428256]; TUBB6 (BioGRID) [PMID 34428256]; TUBB8 (BioGRID) [PMID 34428256]; TUFM (BioGRID) [PMID 34428256]; TXN (BioGRID) [PMID 34428256].
BAG1 interacts with TXNDC9 (BioGRID) [PMID 26344197]; U2AF2 (BioGRID) [PMID 34428256]; UBA1 (BioGRID) [PMID 34428256]; UBA2 (BioGRID) [PMID 34428256]; UBAP2 (BioGRID) [PMID 33961781]; UCHL1 (BioGRID) [PMID 34428256]; UCHL5 (BioGRID) [PMID 33961781]; VCP (BioGRID) [PMID 34428256]; VDR (BioGRID/HPRD) [PMID 10967105]; VIM (BioGRID) [PMID 34428256]; WASHC1 (BioGRID) [PMID 34428256]; WDR77 (BioGRID) [PMID 34428256]; WNK1 (BioGRID) [PMID 33961781]; XPO5 (BioGRID) [PMID 22863883]; XRCC5 (BioGRID) [PMID 34428256]; XRCC6 (BioGRID) [PMID 34428256]; YAP1 (BioGRID) [PMID 33961781]; YBX1 (BioGRID) [PMID 34428256]; YWHAB (BioGRID) [PMID 34428256]; YWHAG (BioGRID) [PMID 34428256]; YWHAH (BioGRID) [PMID 34428256]; YWHAQ (BioGRID) [PMID 34428256]; YY1AP1 (IntAct/BioGRID) [PMID 28514442, 33961781]; ZNF143 (BioGRID) [PMID 33961781]; ZNF318 (BioGRID) [PMID 33961781].
BAG1 interacts with ZNF385C (BioGRID) [PMID 33961781]; ZNF703 (BioGRID) [PMID 33961781]; ZPR1 (BioGRID) [PMID 22863883].
BAG1 is in a complex with HSPA1A (CORUM) [PMID 9305631]; HSPA8 (CORUM) [PMID 9305631].